GO term: interleukin-11 receptor activity
Species: Rattus norvegicus
Database: Gene Ontology annotations
Description: Combining with interleukin-11 and transmitting the signal from one side of the membrane to the other to initiate a change in cell activity.
Identifier: GO:0004921
Synonyms: IL-11 receptor activity; IL-11R
Parent terms: is a cytokine receptor activity
Aspect: molecular function
Evidence codes: IBA biological aspect of ancestor; IEA electronic annotation; ISO sequence orthology; TAS traceable author statement

Genes annotated directly (4):
- Cntfr (ciliary neurotrophic factor receptor): enables, IBA
- Il11ra1 (interleukin 11 receptor subunit alpha 1): enables, TAS PMID:11570967; IBA; IEA; ISO
- Il6r (interleukin 6 receptor): enables, IBA
- Il6st (interleukin 6 cytokine family signal transducer): contributes to, ISO
